Organism: Homo sapiens
Source: DisGeNET, all sources
Class: Anatomical Abnormality

Score below 0.1, mostly text-mined (6):
AFP AR PTPN11 MIRLET7B MIR122 MIR15B

Disease: Dysplastic nodule
UMLS: C3163961
